Organism: Homo sapiens
Source: Enrichr library Rummagene signatures
Set type: gene sets mined from supplementary tables of open-access papers
Resource: https://rummagene.com/

Labelled up (629):
ABHD17C, ABHD2, ABL2, ABRACL, ACTB, ACTG1, ACTN1, ACTN4, ADAM9, AFMID, AHNAK2, AHR, AKR1C1, AKR1C2, AKR1C3, AKR1C4, ALDH1A3, ALG3, ALYREF, AMFR, ANAPC11, ANPEP, ANXA11, ANXA2, ANXA2P2,
ANXA3, AP1G1, AP2S1, APRT, ARF6, ARHGDIB, ARNT, ARPC1A, ARPC1B, ARPC2, ARPC3, ARPC5, ATOX1, ATP1B1, ATP2B4, ATP5F1A, ATP5F1C, ATP5F1D, ATP5F1E, ATP5F1EP2, ATP5MC1, ATP5MC3, ATP5MF, ATP5MG, ATP5MGL,
ATP5MJ, ATP5MK, ATP5PD, ATP5PF, ATP5PO, ATP6V0E1, AURKAIP1, B2M, B4GALT5, BASP1, BATF, BCAM, BCAP31, BCL3, BCL9, BEST1, BEX3, BLOC1S1, BMPR1B, BPIFB1, BRI3, BRK1, BTG3, BZW1, C1QBP,
CACNG4, CACYBP, CALM1, CALML5, CALY, CAP1, CAPZB, CARD19, CARHSP1, CBR1, CBX1, CCDC117, CCL2, CCN1, CCND1, CCT2, CCT3, CCT6A, CD24, CD47, CD59, CD63, CD74, CD81, CD9,
CDC25B, CDC42, CDC42SE1, CDCP1, CDH1, CDKN2A, CEACAM1, CEACAM5, CEACAM6, CEACAM7, CEMIP, CEMIP2, CENPX, CFL1, CFL2, CHCHD1, CHD7, CIB1, CISD1, CISD3, CISH, CKLF, CLDN3, CLDN4, CLDN7,
CLTB, CLU, CMIP, COA3, COA4, CORO1C, COX16, COX4I1, COX5A, COX5B, COX6A1, COX6B1, COX6C, COX7A1, COX7A2, COX7A2P2, COX7B, COXFA4, CPB1, CPE, CPT1A, CREB3L1, CRIM1, CRIP1, CRIP2,
CST5, CSTB, CTBP1, CTDSP2, CTNNB1, CTSB, CTSL, CTSS, CTSV, CXADR, CXCL14, CYB5A, CYBA, CYP1B1, DBI, DBNDD1, DEGS2, DHX9, DIAPH1, DLL3, DNAJA1, DRAP1, DSG2, DTNA, DYNLL1,
DYNLT1, DYNLT2B, EFNA5, EGLN3, EGR1, EIF4A1, EIF4E2, EIF4EBP2, EIF5A, EIF5AL1, ELK3, ELOB, EMB, EMC6, ENO1, EPPK1, EPS8, EZR, FABP5, FABP5P3, FADS1, FADS2, FGD6, FKBP3, FKBP4,
FLNA, FLOT2, FNIP2, FUBP1, FXYD3, FXYD5, GALNT3, GALNT6, GAPDH, GASK1B, GATA3, GBP1, GBP2, GBP3, GGCX, GLRX, GLUL, GNAQ, GNG5, GNG5B, GOLM1, GPI, GPRC5A, GSN, GSTO1,
GSTP1, GTF2A2, GTF2H5, GUK1, H2AC18, H2AC19, H3-3A, H3-5, HDAC1, HDAC2, HEBP2, HIF1A, HIGD1A, HK1, HMGB1, HMGB3, HNRNPA2B1, HNRNPD, HNRNPM, HSBP1, HSBP1L1, HSP90AA1, HSP90AA4P, HSPA4, HSPA8,
HSPB1, HSPB8, HSPE1, ID1, IDH2, IFI27, IFI27L1, IFI27L2, IFITM1, IFITM2, IFITM3, IGFBP4, IL20, IL24, INHBB, INSR, IRF2BPL, IRS1, ITGA2, ITGA3, ITGB1BP1, ITGB6, JPT1, KHDRBS1, KRT15,
KRT18, KRT19, KRT23, KRT7, KRT8, KRT81, KTN1, LAD1, LAMA5, LAMTOR5, LDHA, LDHB, LEPROTL1, LETM1, LGALS3, LGALS3BP, LGALS9, LGALS9B, LGALS9C, LMCD1, LMTK3, LRP10, LRRC75A, LSM2, LSM3,
LSM5, LY6E, LYSMD2, MACC1, MACROH2A1, MAN1A1, MAP1B, MAP3K12, MAP4K4, MAP9, MAPRE2, MARCKS, MARCKSL1, MAT2A, MBP, MDK, ME1, MESP1, MGAT4A, MGST2, MGST3, MICOS10, MIF, MLF2, MOCS2,
MRNIP, MRPL12, MRPL20, MRPL33, MRPL36, MRPL41, MRPL51, MRPL57, MRPS21, MRPS34, MSN, MSRB2, MTHFR, MUC1, MUC2, MX1, MX2, MYADM, MYH9, MYL12A, MYL12B, MYL6, MYOF, MZT2A, MZT2B,
NAV1, NDUFA12, NDUFA2, NDUFA3, NDUFA8, NDUFAB1, NDUFAF8, NDUFB1, NDUFB10, NDUFB2, NDUFB3, NDUFB4, NDUFB6, NDUFB7, NDUFB9, NDUFC1, NDUFC2, NDUFC2-KCTD14, NDUFS5, NDUFS6, NDUFV2, NEDD8, NET1, NHERF1, NHP2,
NMB, NME1, NME1-NME2, NME2, NME2P1, NME4, NOP10, NOP56, NPC2, NPY1R, OCIAD2, ORMDL2, OSMR, PAFAH1B3, PARK7, PARP4, PBX1, PCBD1, PCSK1N, PDCD5, PDCD6, PDLIM5, PDS5B, PEX11A, PFKP,
PFN1, PFN2, PGAM1, PGAM4, PGK1, PHB1, PHKG1, PHLDA1, PIGM, PKIB, PKIG, PKM, PLAT, PLAU, PLAUR, PLOD2, PLSCR1, POLR2H, POLR2L, POMP, PPA1, PPIA, PPP3CA, PRDX1, PRELID1,
PRKACB, PROM2, PRR15L, PRSS23, PSG1, PSG3, PSG4, PSG6, PSG7, PSG8, PSG9, PSMA1, PSMA4, PSMA7, PSMB1, PSMB2, PSMB3, PSMB7, PSMB8, PSMD2, QKI, RAB11FIP1, RAB25, RAB29, RAB32,
RAN, RARA, RASSF3, RBM14, RBM14-RBM4, RBX1, RHOA, RHOBTB3, RHOC, RIN2, RNASEH2C, RNF145, RPL23A, RPL31, RPS17, RPS26, RPS26P11, RPS7, RUNX1, S100A10, S100A11, S100A13, S100A16, S100A2, S100A4,
S100A9, SAMD12, SAP18, SBNO1, SCAMP3, SCD, SCNN1A, SDC1, SDCBP, SDHC, SEC14L1, SECTM1, SELENOW, SEM1, SEMA6A, SEPTIN11, SERPINB1, SET, SETSIP, SFPQ, SH3BGRL, SH3BGRL3, SH3KBP1, SINHCAF, SIPA1L3,
SKA2, SKP1, SLC12A2, SLC16A3, SLC16A6, SLC39A4, SLC40A1, SLC7A2, SLFN5, SLIRP, SMARCA1, SMIM22, SNAPIN, SNCG, SNF8, SNRPB, SNRPC, SNRPD1, SNRPD2, SNRPD3, SNRPE, SNRPF, SNRPG, SNRPGP15, SOCS3,
SOX9, SPATS2L, SPECC1, SPINK1, SRI, SRP14, SRSF2, SRSF3, SRSF6, SRSF7, SSBP1, SSH2, STC1, STIP1, STMP1, STOM, SUB1, SUMO2, SYNC, SYNGR2, TACSTD2, TCIM, TFAP2A, TFF1, TFF3,
TGFB2, TGM2, TGOLN2, THBS1, THOC7, TIMM8B, TIMP1, TIMP2, TM2D2, TM4SF1, TMA7, TMA7B, TMBIM4, TMC5, TMEM147, TMEM14A, TMEM14B, TMEM14C, TMEM14DP, TMEM14EP, TMEM192, TMEM98, TMSB10, TMSB4X, TPI1,
TPM1, TPM3, TPM4, TRAPPC1, TRPA1, TRPS1, TSKU, TSPAN15, TSPAN3, TSPO, TUBA1A, TUBB, TUBB4B, TUBB6, TUSC3, TXN, TXNDC17, UBA52, UBAP2L, UBE2E2, UBE2L3, UBE2L5, UBE2N, UBE2NL, UBE2Q1,
UBL5, UQCC3, UQCR10, UQCR11, UQCRH, UQCRHL, UQCRQ, UROS, USP53, VAMP8, VAT1, VCL, VIM, VOPP1, VPS13C, VWA1, WDR1, WFDC2, WSB2, XBP1, XPO1, YWHAB, YWHAE, ZC3H4, ZDHHC2,
ZFHX3, ZFP36L2, ZNF217, ZNF516

Gene set: PMC10103953-media-7.xlsx-up-gene
Study: PMC10103953
